Organism: Homo sapiens
Source: miEAA, miRWalk GO mature

microRNAs (9):
- hsa-miR-224-5p
- hsa-miR-200c-3p
- hsa-miR-186-5p
- hsa-miR-16-5p
- hsa-miR-27b-3p
- hsa-miR-192-5p
- hsa-miR-203a-3p
- hsa-miR-10a-5p
- hsa-miR-335-5p

microRNA set: GO0043084 penile erection
